prostate disease
Xenopus laevis, Alliance of Genome Resources disease annotations

Pathological processes involving the PROSTATE or its component tissues.

Identifier: DOID:47
Synonyms: prostatic disease; prostatic diseases
Parent terms: is a male reproductive system disease
Child terms with annotated genes: prostatic hypertrophy (24); prostatitis (3); Prostatic Neoplasms (505)
Further genes annotated only to more specific terms: 459
Evidence codes: IEA electronic annotation

Associated genes (70):
- acp3.L (acid phosphatase 3 L homeolog): implicated via orthology, IEA based on ACP3 (Hsa)
- acvr2a.L (activin A receptor type 2A L homeolog): implicated via orthology, IEA based on ACVR2A (Hsa)
- acvr2a.S (activin A receptor type 2A S homeolog): implicated via orthology, IEA based on ACVR2A (Hsa)
- amacr.L (alpha-methylacyl-CoA racemase L homeolog): marker via orthology, IEA based on AMACR (Hsa)
- apex1.L (APEX nuclease (multifunctional DNA repair enzyme) 1 L homeolog): marker via orthology, IEA based on APEX1 (Hsa) | implicated via orthology, IEA based on APEX1 (Hsa)
- apex1.S (APEX nuclease (multifunctional DNA repair enzyme) 1 S homeolog): marker via orthology, IEA based on APEX1 (Hsa) | implicated via orthology, IEA based on APEX1 (Hsa)
- areg.L (Amphiregulin L homeolog): marker via orthology, IEA based on AREG (Hsa)
- areg.S (Amphiregulin S homeolog): marker via orthology, IEA based on AREG (Hsa)
- atm.L (ATM serine/threonine kinase L homeolog): marker via orthology, IEA based on ATM (Hsa)
- aurka.L (aurora kinase A L homeolog): marker via orthology, IEA based on AURKA (Hsa)
- aurka.S (aurora kinase A S homeolog): marker via orthology, IEA based on AURKA (Hsa)
- aurkb.L (aurora kinase B L homeolog): marker via orthology, IEA based on AURKB (Hsa)
- aurkb.S (aurora kinase B S homeolog): marker via orthology, IEA based on AURKB (Hsa)
- bsg.L (basigin (Ok blood group) L homeolog): implicated via orthology, IEA based on BSG (Hsa)
- bsg.S (basigin (Ok blood group) S homeolog): implicated via orthology, IEA based on BSG (Hsa)
- btg2.S (BTG family member 2 S homeolog): marker via orthology, IEA based on BTG2 (Hsa)
- carm1.L (coactivator associated arginine methyltransferase 1 L homeolog): marker via orthology, IEA based on CARM1 (Hsa)
- carm1.S (coactivator associated arginine methyltransferase 1 S homeolog): marker via orthology, IEA based on CARM1 (Hsa)
- cdk1.L (cyclin-dependent kinase 1 L homeolog): implicated via orthology, IEA based on CDK1 (Hsa)
- cdk1.S (cyclin-dependent kinase 1 S homeolog): implicated via orthology, IEA based on CDK1 (Hsa)
- esr2.L (estrogen receptor 2 L homeolog): marker via orthology, IEA based on ESR2 (Hsa)
- fgf6.L (fibroblast growth factor 6 L homeolog): marker via orthology, IEA based on FGF6 (Hsa)
- fgf6.S (fibroblast growth factor 6 S homeolog): marker via orthology, IEA based on FGF6 (Hsa)
- fgf8.L (fibroblast growth factor 8 L homeolog): marker via orthology, IEA based on FGF8 (Hsa)
- fgf8.S (fibroblast growth factor 8 S homeolog): marker via orthology, IEA based on FGF8 (Hsa)
- flt1.L (fms-related tyrosine kinase 1 L homeolog): marker via orthology, IEA based on FLT1 (Hsa)
- flt1.S (fms-related tyrosine kinase 1 S homeolog): marker via orthology, IEA based on FLT1 (Hsa)
- fzd4.L (frizzled class receptor 4 L homeolog): marker via orthology, IEA based on FZD4 (Hsa)
- fzd4.S (frizzled class receptor 4 S homeolog): marker via orthology, IEA based on FZD4 (Hsa)
- hdac1.L (histone deacetylase 1 L homeolog): marker via orthology, IEA based on HDAC1 (Hsa)
- hdac1.S (histone deacetylase 1 S homeolog): marker via orthology, IEA based on HDAC1 (Hsa)
- insr.L (insulin receptor L homeolog): marker via orthology, IEA based on INSR (Hsa)
- insr.S (insulin receptor S homeolog): marker via orthology, IEA based on INSR (Hsa)
- jun.L (jun proto-oncogene L homeolog): implicated via orthology, IEA based on JUN (Hsa) | marker via orthology, IEA based on JUN (Hsa)
- jun.S (jun proto-oncogene S homeolog): implicated via orthology, IEA based on JUN (Hsa) | marker via orthology, IEA based on JUN (Hsa)
- kat5.L (K(lysine) acetyltransferase 5 L homeolog): marker via orthology, IEA based on KAT5 (Hsa)
- mad1l1.L (mitotic arrest deficient 1 like 1 L homeolog): implicated via orthology, IEA based on MAD1L1 (Hsa)
- manf.L (mesencephalic astrocyte-derived neurotrophic factor L homeolog): implicated via orthology, IEA based on MANF (Hsa)
- manf.S (mesencephalic astrocyte-derived neurotrophic factor S homeolog): implicated via orthology, IEA based on MANF (Hsa)
- map2k4.L (mitogen-activated protein kinase kinase 4 L homeolog): marker via orthology, IEA based on MAP2K4 (Hsa)
- map2k4.S (mitogen-activated protein kinase kinase 4 S homeolog): marker via orthology, IEA based on MAP2K4 (Hsa)
- map2k6.L (mitogen-activated protein kinase kinase 6 L homeolog): implicated via orthology, IEA based on MAP2K6 (Hsa)
- map2k7.L (mitogen-activated protein kinase kinase 7 L homeolog): marker via orthology, IEA based on MAP2K7 (Hsa)
- map2k7.S (mitogen-activated protein kinase kinase 7 S homeolog): marker via orthology, IEA based on MAP2K7 (Hsa)
- map3k7.L (mitogen-activated protein kinase kinase kinase 7 L homeolog): implicated via orthology, IEA based on MAP3K7 (Hsa)
- map3k7.S (mitogen-activated protein kinase kinase kinase 7 S homeolog): implicated via orthology, IEA based on MAP3K7 (Hsa)
- phb1.L (prohibitin 1 L homeolog): marker via orthology, IEA based on PHB1 (Hsa)
- phb1.S (prohibitin 1 S homeolog): marker via orthology, IEA based on PHB1 (Hsa)
- prss2.L (serine protease 2 L homeolog): marker via orthology, IEA based on PRSS2 (Hsa)
- prss8.L (serine protease 8 L homeolog): marker via orthology, IEA based on PRSS8 (Hsa)
- prss8.S (serine protease 8 S homeolog): marker via orthology, IEA based on PRSS8 (Hsa)
- ptgs2.L (prostaglandin-endoperoxide synthase 2 L homeolog): marker via orthology, IEA based on PTGS2 (Hsa) | implicated via orthology, IEA based on PTGS2 (Hsa)
- ptgs2.S (prostaglandin-endoperoxide synthase 2S homeolog): marker via orthology, IEA based on PTGS2 (Hsa) | implicated via orthology, IEA based on PTGS2 (Hsa)
- rela.L (RELA proto-oncogene, NF-kB subunit L homeolog): marker via orthology, IEA based on RELA (Hsa)
- rela.S (RELA proto-oncogene, NF-kB subunit S homeolog): marker via orthology, IEA based on RELA (Hsa)
- serpinf1.L (serpin peptidase inhibitor, clade F (alpha-2 antiplasmin, pigment epithelium derived factor), member 1 L homeolog): implicated via orthology, IEA based on SERPINF1 (Hsa)
- slc30a4.L (solute carrier family 30 (zinc transporter), member 4 L homeolog): marker via orthology, IEA based on SLC30A4 (Hsa)
- slc30a4.S (solute carrier family 30 (zinc transporter), member 4 S homeolog): marker via orthology, IEA based on SLC30A4 (Hsa)
- smad10.L (SMAD family member 10 L homeolog): marker via orthology, IEA based on SMAD4 (Hsa)
- smad10.S (SMAD family member 10 S homeolog): marker via orthology, IEA based on SMAD4 (Hsa)
- smad4.L (SMAD family member 4 L homeolog): marker via orthology, IEA based on SMAD4 (Hsa)
- smad4.S (SMAD family member 4 S homeolog): marker via orthology, IEA based on SMAD4 (Hsa)
- sod2.L (superoxide dismutase 2 L homeolog): implicated via orthology, IEA based on SOD2 (Hsa)
- sod2.S (superoxide dismutase 2 S homeolog): implicated via orthology, IEA based on SOD2 (Hsa)
- st14.L (suppression of tumorigenicity 14 L homeolog): marker via orthology, IEA based on ST14 (Hsa)
- st14.S (suppression of tumorigenicity 14 S homeolog): marker via orthology, IEA based on ST14 (Hsa)
- tp63.L (tumor protein p63 L homeolog): marker via orthology, IEA based on TP63 (Hsa)
- tp63.S (tumor protein p63 S homeolog): marker via orthology, IEA based on TP63 (Hsa)
- wnt11.L (Wnt family member 11 L homeolog): marker via orthology, IEA based on WNT11 (Hsa)
- wnt11.S (Wnt family member 11 S homeolog): marker via orthology, IEA based on WNT11 (Hsa)
